# Typhoid fever

Organism: Homo sapiens
Source: Enrichr library Rare Diseases GeneRIF Gene Lists
Set type: genes associated with a disease
Resource: https://www.ncbi.nlm.nih.gov/gene/about-generif

Genes (25):
- CASP1 (caspase 1)
- CDC42 (cell division cycle 42)
- CFTR (CF transmembrane conductance regulator)
- CRP (C-reactive protein)
- F2R (coagulation factor II thrombin receptor)
- HLA-DQB1 (major histocompatibility complex, class II, DQ beta 1)
- HLA-DRB1 (major histocompatibility complex, class II, DR beta 1)
- IFNG (interferon gamma)
- IFNGR1 (interferon gamma receptor 1)
- IL12B (interleukin 12B)
- IL1A (interleukin 1 alpha)
- IL1B (interleukin 1 beta)
- IL1R1 (interleukin 1 receptor type 1)
- IL2 (interleukin 2)
- LTA (lymphotoxin alpha)
- PHB1 (prohibitin 1)
- PHB2 (prohibitin 2)
- PLEKHM2 (pleckstrin homology and RUN domain containing M2)
- PRKN (parkin RBR E3 ubiquitin protein ligase)
- RAC1 (Rac family small GTPase 1)
- TLR4 (toll like receptor 4)
- TLR5 (toll like receptor 5)
- TNF (tumor necrosis factor)
- TNFRSF1A (TNF receptor superfamily member 1A)
- VAC14 (VAC14 component of PIKFYVE complex)
